joint laxity, short stature, and myopia
Homo sapiens, Rat Genome Database disease ontology annotations

A syndrome characterized by joint laxity, short stature, and severe myopia with prominent eyes that has material basis in homozygous mutation in the GZF1 gene on chromosome 20p11.

Identifier: DOID:0070748
Synonyms: GZF1-related condition; JLSM
Parent terms: is a autosomal recessive disease; is a myopia; is a syndrome; is a Joint Instability; is a Multiple Abnormalities; is a Dwarfism
Evidence codes: IAGP association of genotype and phenotype

Genes annotated directly (1):
- GZF1 (GDNF inducible zinc finger protein 1): IAGP from ClinVar; IAGP from OMIM; IAGP from ClinVar PMID:25741868; 1 more
